# GOMF_OXIDOREDUCTASE_ACTIVITY_ACTING_ON_METAL_IONS

Organism: Homo sapiens
Source: MSigDB 2026.2.Hs, GO molecular function

oxidoreductase activity, acting on metal ions

Members (20):
MMACHC CYB561A3 CYB561 CYBRD1 MTRR FTHL17 FTH1P19 STEAP2 FTMT FRRS1 STEAP3 FTH1 CP STEAP4 HEPH HEPHL1 POR FXN CYB561D1 CYB561D2

Exact source: GO:0016722
